Set: PAX5 (part 4 of 4)
Species: Homo sapiens
Database: Harmonizome dataset ENCODE Transcription Factor Targets
Description: paired box 5. This gene encodes a member of the paired box (PAX) family of transcription factors. The central feature of this gene family is a novel, highly conserved DNA-binding motif, known as the paired box. Paired box transcription factors are important regulators in early development, and alterations in the expression of their genes are thought to contribute to neoplastic transformation. This gene encodes the B-cell lineage specific activator protein that is expressed at early, but not late stages of B-cell differentiation. Its expression has also been detected in developing CNS and testis and so the encoded protein may also play a role in neural development and spermatogenesis. This gene is located at 9p13, which is involved in t(9;14)(p13;q32) translocations recurring in small lymphocytic lymphomas of the plasmacytoid subtype, and in derived large-cell lymphomas. This translocation brings the potent E-mu enhancer of the IgH gene into close proximity of the PAX5 promoter, suggesting that the deregulation of transcription of this gene contributes to the pathogenesis of these lymphomas. Alternative splicing results in multiple transcript variants encoding different isoforms. [provided by RefSeq, Jul 2013] (NCBI Entrez Gene Database, 5079)
Link: http://www.ncbi.nlm.nih.gov/gene/5079
Set type: transcription factor
Association: target gene-transcription factor associations by binding of transcription factor near transcription start site of gene
Measurement: transcription factor DNA-binding by ChIP-seq

Genes, continued:
CEP152, DRG2, FKBP1A-SDCBP2, GPKOW, ATF5, SARS1, HPF1, NR4A2, NCF1, MYO3B, FSCN1, POLR1G, SPIDR, APOBEC3B, PDE6D, ARID5B, EXOSC4, DISC1, RAB5A, SYT8, PLEKHA3, ARB2A, PHB1, F2R, LOC100133920,
PHF2, PDE12, HMMR, SOWAHD, PAIP2, ANKRD20A1, MIR4687, SEPTIN1, ORC5, EPOR, STK38L, TBK1, FBRSL1, GLB1L, GTPBP8, S100A2, ERGIC1, ANAPC13, LINC02913, EMP1, AGAP6, B3GLCT, FAM66E, PALS2, DNPH1,
ABL2, CCDC74B, MDH2, PEX14, PPP4R1L, SLX1B, HACE1, SLC9B1, RRM1, STOX1, PIGA, FOSL2, FMNL1, MZT2B, SEPHS1, CALB2, MYRF-AS1, SLC16A10, BTN3A2, ARFIP1, PKD1P1, ACER2, LMNA, AK7, CHGB,
LRRK2, PAXIP1, MIR1229, SMIM26, SPRYD7, CRX, ACD, CTAGE15, LINC03124, PRF1, EIF4E2, PIGZ, IL2RA, BIVM, STN1, ALDOC, SLC26A2, SRFBP1, ARFGAP3, POC1A, C16orf95, CSNK1A1, MRPS7, NDUFS8, CDK4,
RNF103-CHMP3, THEMIS2, NFS1, CYP27B1, ACTN1, FBXO24, EMC4, CNPPD1, EFHC1, CYTH2, TATDN3, C10orf62, RPS27L, DUSP6, MIR760, AMZ2P1, PPP6C, NTHL1, LOC100507501, BRF2, TMEM167B, JOSD2, ARHGEF35, MIR146A, EHD1,
DVL1, CCS, ACOT1, SRSF8, SHISAL2A, MIR200C, RNF167, PSMD1, OTUD1, NRBP2, MAP3K3, EEF2, ASB1, EXD3, KANK2, PDHX, PLAUR, NCBP2, TLN2, TLE6, RECQL, CYP4F35P, POP1, KLHL18, MIR3689F,
FKBP1A, LUC7L, COMMD7, ISG20, GPR137C, PEX1, PRKRA, CYTIP, MRPL24, HEATR6, SLC49A4, FADD, GNB1, HNRNPUL1, IGF2, CLCN6, RPS5, PNPLA6, CENPU, GLCCI1, EEIG1, MRGPRG-AS1, SP4, C8orf44-SGK3, PTOV1,
SH2B1, RPL10A, MFN2, TMEM129, MISO1, GK5, SMS, SLC25A37, IKZF1, BRI3, OTULIN, CDAN1, SLC12A9, MIR4466, SEC23IP, SPEN, PTTG1IP, GOLGA8DP, MAN2A2, TDG, MIGA1, LEKR1, PBX4, CR1L, MOB2,
PHF7, FKBP7, AGGF1, NT5C1A, ACTL6A, GOLGA2, H3C3, TIGD6, STMN1, RGS2, MEX3D, DOC2GP, C18orf32, EPS15L1, LTV1, RBM12B, FBXO44, BARHL1, CKLF, RNF185, RAVER1, SPATA33, KLHL35, MYCL, LINC00111,
SULT1A1, KHDC1, DUS3L, AP4S1, SERF2, GID4, SMURF1, AKT2, ARHGAP39, CCDC177, GPR148, NAMPT, ATP9B, LAMP1, RPS4X, NHSL3, CPSF2, SDE2, PSMD2, SNTA1, SRGN, SEMA6B, MIR423, RABGAP1L, RNASEH1,
LRRFIP2, SIN3B, IFNAR1, CYFIP2, HGH1, RSBN1, OGA, RAPH1, CC2D1A, SUMF1, MBLAC2, FBP1, TBC1D13, TCEANC2, CCDC157, PXYLP1, RPS25, NDUFA1, MAPK11, LETMD1, SNHG8, HSPA1L, POLR3A, RFX2, MIR2110,
MIR941-4, KAT8, DAAM1, PLXNA3, SSBP2, MIR29C, SNAPIN, CTC1, DOCK8-AS1, ERCC5, SKINT1L, RSPH14, PAN3, PAXX, LOC100129361, MYCBPAP, RRS1, DENND3, RGPD5, SLC25A22, KLHL29, NEDD4, SNORD38B, CCNH, DDX11L1,
TIGD1, ERBB3, MCM2, LYSET, METTL5, ANKRD20A9P, NOMO2, SGPL1, COPG1, SSR1, RBX1, SLC41A3, QKI, GPBP1L1, SENP5, ELP3, DNAJB9, ELAPOR1, CHRNB2, RPS10-NUDT3, CHCHD5, PPP2R3B, SNRPD3, MIR449C, CTU1,
NAPG, ADAT1, MIR3689D1, PRICKLE4, ARHGAP1, BNIP1, BLTP2, SF3B6, BIRC7, H4C11, TMEM51-AS1, MRPS23, RBBP5, TMEM8B, HAUS1, SNORD95, SNORD42B, NAF1, PTPRU, MTF1, APBB1IP, POLR2I, SLC10A2, RNF216, CTSH,
MBD4, SLC2A1, TAF1D, TBC1D3C, LAMTOR1, CD44, ITPKC, IFNGR1, SLC67A2, KLHL15, CEP162, POP4, TFPT, DPP4, GSTM4, NR1H2, LYN, CCDC43, RXRA, KCTD7, PURB, GTF2IRD2, FGFR4, CD48, MIR3654,
SAMD14, FADS1, CEP85L, CTU2, EEF1A2, SAMD4A, LRRC32, CIT, LILRB1, DYNLT2, NBR2, TCN2, MIR4516, NUCKS1, BLVRA, EED, CSTF2, TMEM63B, HIF1A, PPP1R21, RARS1, SS18L2, CSF3, SMARCB1, SHLD2,
BRF1, FAM138C, LHB, SSR4, DIP2A, HSD17B10, LGR6, CDKN2AIP, SNX10, CBX4, APEX1, DYNLT3, RNF19A, KCNK12, RNF5P1, ARL4A, MARK3, PFKP, DCAF7, NCAPD3, SP140L, MRPS31, RNF123, MTDH, CCDC122,
CST3, SYS1, AGFG2, MIR4754, MIR4651, SNX8, PRICKLE3, RPAP1, SENP2, SIK1, EMC8, SEPTIN7, FBXL22, COXFA4L2, GPR15, RBM4B, CARHSP1, RPS3, MRPL47, INPP5B, LOC100270746, ARHGAP22, TAX1BP3, PSMC4, LRRC8C-DT,
TMEM165, KIF23, LOC100130691, SPCS3, KNSTRN, DDX50, SMG6, NELFB, TMEM102, MDC1, GMNN, CTNNAL1, ETV2, OSM, PIGX, E2F4, SS18L1, EGR2, CRYBB2P1, GEMIN7, INF2, SMIM19, C2CD3, C21orf91, LOC644656,
FASTKD4, RBL2, ANKRD26, SDAD1, RNF113A, ISYNA1, GGA1, RHOD, BAIAP3, HPCAL1, KIF2A, LOC339874, LRRC3C, FADS2, C17orf58, BIRC6, ISLR2, GNB1L, DNAJC4, FAM117B, GTF2H2, DBI, SLC38A12, C2orf76, P4HTM,
PRIM2, ATXN2L, ARL2BP, ATP5PO, LOC642236, MGAT1, LONRF1, COX10, MIR3684, MIR9-1, LRRC43, CAV1, LMAN1, NCK2, N4BP3, DMAC2L, SPIN4, TIA1, TMEFF1, MIR339, LOC728613, SBF2, RFC5, MFSD2A, PRPF38A,
RPL23, MS4A8, POLR2H, DPY19L3, CYP2U1, CCZ1B, NKAIN2, RWDD4, ITPR1, SAA2-SAA4, HES4, SEH1L, CDK1, PLEKHO1, BBS10, COX5A, EIF1AX, GLUD1, EFNA1, CHTF18, TMEM154, PHLPP1, RNF111, CTNNBL1, SEPTIN8,
ATP2A1, SPON2, SELENOH, HFM1, NFKB2, CAMKK2, NNT, HSBP1L1, HCRTR1, GPR135, NOP16, DNAJC8, AGPAT5, SREK1IP1, KLHL12, SPINDOC, KRTAP5-5, GALK2, H2AC20, LOC100130992, ANKRD30BP2, DYNLL1, FAM131C, LOC100507053, SLAMF1,
EFEMP2, CLCC1, ALKBH6, ADAP2, PMS2, DPY19L4, NOD1, TAF11, NOLC1, SCO1, ALS2CL, CCDC59, PPHLN1, GUK1, MIR20A, PRPS2, TACC3, PGM5, ANXA2, SRBD1, LARS2, SDC1, COG6, POU5F1P4, SLC5A3,
P4HB, EPHA3, SNX1, DYRK1B, SFXN3, LAMTOR2, NFKBIA, CASC2, NAT9, GALT, C1orf216, TLCD1, MTMR2, HK2, EML2, STEAP1, PDCD6IP, ISY1, ACOX3, RAB3GAP2, IRF2BP1, NIT2, FOXO3, SOCS3, PLK1,
PXMP2, MIR4715, OXCT1, SGSH, SMYD3, RRN3, IKZF2, MIR1292, COMMD6, SYT7, GINS4, RSRP1, MIR4531, SH2D3C, PSG10P, RIMS1, THBS1, PSD4, PLPP5, EBPL, GATAD1, TMSB10, CTBS, GATD3, L3HYPDH,
DAG1, PSME1, RHOB, SYNE2, ACBD4, RUMY1, C10orf55, SAP25, PPP1CB, RTL10, TMOD2, ADAM17, FAM50A, CFAP410, SH3GLB2, ANKRD20A4P, BAG1, HELQ, MARCKS, SOS1, ADRA1B, ANKRD33, SSR4P1, SUB1, C1orf50,
ELOVL2, CFAP70, NICN1, BICRA, LEFTY2, ACSF2, DISP1, FEZ1, SMG8, GDAP1, LOC645752, CEMIP2, DNAJC11, SBDS, RPL7L1, KIAA0232, PCGF2, ADAM28, ELMO1, PANX2, DENND1C, ARFGAP2, TMEM181, CLPX, LOC389906,
SNX33, NMT2, SMG9, PLXDC1, DRAM1, MIDEAS, NKIRAS2, GON7, RCL1, CIMAP1B, EXT1, C1GALT1, ABI3, NBN, HERPUD2, DAPK1, SNTB1, BCAP31, MAST1, RRAGA, ATOSA, SUSD6, S100A13, SLC4A11, NDUFA2,
KLHL10, MYO15B, KDM4B, MIR142, RASL11B, MAPKAPK5, MGAT2, ASB7, COA5, LRRC42, CDK19, PSTPIP2, NLRX1, LZTS2, KREMEN2, LOC285484, CAMK1, RPL27, ANAPC10, SND1, BMPR1A, CHEK2P2, MAP1S, DTNB, CREG1,
RPS11, TMEM222, PDZD9, DNAJA1, CHRNA5, EXOSC7, GRAMD1A, NFU1, DOCK2, TAF12, SRP19, SLX9, SPIN1, AIM2, CIDEA, TBC1D1, GNL3, IREB2, MAFB, SPOCK2, NRF1, INTS9, SYT12, NDUFA8, FBXW4,
DRD1, ITGB5, HSPB1, CLEC7A, OGFRL1, NFKBIE, MINK1, IL3RA, SLC4A2, RPL11, PSMC3, CXorf38, SLC8B1, NDUFS1, ATP6V1B2, ICAM2, LRP12, ARID3C, MORC2, MBD3L2, QTRT2, RPL10, KANK1, MGME1, FAM120B,
LRP11, TAF4B, FLYWCH2, LINC00515, LOC389247, SRGAP2B, EXOSC3, CELF1, NUDT4B, PTPN7, SARAF, SLC25A42, POLR2G, BORCS6, FZD1, TMEM205, PIK3R4, DIMT1, SDHA, HAUS4, PDE4A, H2AC19, MRPL28, TMEM140, LARGE1,
PSMB10, LILRB4, SNX24, DISP3, IST1, CYC1, PDHA1, ARF6, MIR3189, FAN1, NSA2, LINC02716, PAXBP1-AS1, RCAN3, NGRN, DHODH, FBXO25, C1orf159, MIR1281, HAGHL, SEPTIN11, CDC34, ELP2, LOC100130950, LINS1,
LIMD1, CD72, DYNC1H1, CYP1A1, DCAF16, H4C16, SLFN12L, H2AZ2, HOXC6, CASP6, DNASE1L3, N4BP2, MYO19, FARS2, SCRT2, VPS26C, SERPINB6, MTRF1, AMER2, ATP6V0CP3, LINC00265, CFAP418, CLDN1, PCDH12, HECTD1,
TMEM141, PDSS2, ENTPD6, SLX1A-SULT1A3, FAM157A, SORD, TMEM230, MRFAP1, LOC401127, CLSPN, ADAMTSL2, ST3GAL2, CHPF, SREBF1, RAB43, POFUT4, GUSBP1, FAM168A, GIMAP7, MYO9A, LRRC26, PLIN2, DCUN1D5, NIBAN1, STK17B,
SYNE4, PRND, JKAMP, CREB3L3, SDHC, LINC01588, REV1, PIK3R3, HGFAC, GEMIN8P4, DHDDS, AK9, GIN1, PILRA, TENM4, REL, COG7, DHX34, CORIN, FGD6, CHKB, HSD17B12, AARS2, DYNC1LI2, FNBP1,
TMEM203, MIR26B, ABCD1, CDC14A, CPLX2, HAUS5, EMX1, SNAR-A13, SYNJ2, MIR4645, CSE1L, SPAG5-AS1, RNF20, HAR1A, PAIP2B, TMEM132C, RANGAP1, KBTBD3, MEF2D, H2BC3, CPAP, RITA1, KCTD21, CEP120, MRPL11,
DOHH, POLR3H, HSF1, NMRK1, SEMA3F, SNAPC5, MAP1LC3C, EDEM2, TMEM79, ARF1, MANBAL, CNOT11, ATP5MC1, LMNTD2, ADAP1, MIS12, HES6, PIP5K1B, RNF170, MAN1B1, LRATD1, MUL1, GPT2, BRMS1, HIBADH,
NEDD1, MCPH1, ASAH2B, MINPP1, CASTOR2, TM6SF1, ITGAM, OTULINL, CSTF1, FRA10AC1, PRH1-PRR4, SMN2, DENND6A, NUDT22, MDH1, TGFB3, RAC3, CRAMP1, LINGO4, RPL36A, TAB1, SDR42E1, RBMXL1, ARFRP1, ISG20L2,
PGAM1, BASP1-AS1, ARAP1, AP2A2, DNA2, CHMP2B, METTL8, LOC100128682, AHSA1, FXN, RUNX1, FGFR1OP2, LOC257396, KRR1, ARL6, NAPRT, CD109, MIR3667HG, MMAB, RNMT, STT3A, MKNK1, LOC728392, NEK7, NPC1,
ICA1, NFATC1, DCTN1, MAPKBP1, MTSS1, BCKDK, CEBPB, FGFR1, LOC100126784, GSE1, STX3, PSMC2, CIB1, OR7E91P, ISM2, SETD7, ANKRD20A2P, P2RX7, CPEB4, PHTF1, GPR19, PSMD11, CRELD1, BCL6B, SPPL2A,
CDK5R2, PEX19, ELMOD3, NUP205, SLC9B2, H3C4, AHCYL1, NDUFB2, HMBOX1, SLFN11, LSM12, IGFBP7, MXD4, STAM, SNORD25, RALGDS, RAB24, TCP11L1, RGPD8, SLC1A1, KLC2, NME2, TMEM192, GRB2, MED12L,
CETN4P, POU6F1, CD244, LOC81691, GFER, AFG3L2, ACO2, AGL, MTCL2, GCLC, ANXA7, RIOK3, FAM168B, NPEPL1, DET1, FBXO11, ACBD3, PUS1, CPLX1, LOC100128573, ATP1B1, REEP6, HERPUD1, ADD2, PTPRCAP,
OTOAP1, GNPNAT1, NEU3, GPATCH3, DISP2, METTL21A, SNAR-A2, TAPT1, C17orf100, ESR2, FRYL, SIRPB1, PIGG, SLC25A46, RGS1, MAGOHB, INO80B, CEBPE, CNR1, LRRC24, CAB39, CYB561, NUP98, MIR632, FBH1,
SPICE1, ARL2-SNX15, SPTAN1, BLOC1S4, SMAD1, C1orf56, ZBED8L, NLN, CDK13, DGUOK, D2HGDH, GFPT1, SMPD4, CMIP, CSTB, TBC1D7, PTPN4, SHF, MNT, MST1, H2AC21, SWI5, FIS1, SIVA1, PI4K2A,
SRSF5, AP4M1, MARCHF9, ERMAP, RELA, APBB2, H1-4, NAGA, CUL9, ETF1, SF3B1, LOC613038, SURF6, DOK4, FAM201A, HYPK, AKR1A1, SLC29A3, COMMD1, AGMAT, PREPL, LETM1, PPP1R3C, RNH1, MSL1,
TGFA, NSUN7, PRR20E, TMEM63A, FAM222B, AHNAK, ARRDC2, TERF2IP, TIPARP-AS1, ITGA3, C3orf62, RFC4, DTL, RPAIN, TGS1, MIR621, METTL13, PROSER2, CBLN3, DOCK9, ANKRD16, DTD1, HHAT, SAR1A, EMC1,
ERGIC3, CDC45, OIP5, MIR3158-1, NDUFB7, H2BC8, HSH2D, MIR3191, AQP7, SOCS1, FBXO15, RNPEPL1, CEP135, HACD3, GCDH, ADORA2A, TFB1M, SPATA6L, NARS2, TMEM183BP, GDPD5, ATP8A1, CDKN1C, SNORD12B, G3BP2,
NFKBID, LOC148413, PCBD2, SBF1, DENND6B, PRCC, LY75-CD302, CCR6, DUSP23, FAM174C, OPA3, MGA, MIR3665, ASH2L, RAI14, MIR191, CBLL1, BTBD7, NRCAM, SLC25A39, STIP1, SLC30A7, MIR659, SNORD15A, GPR65,
EFHD2, HGS, ARRDC1-AS1, KIF13A, CMTM4, CCDC97, SIRT6, DPCD, ATG13, NFE2L2, ACTR6, MET, FBXL19-AS1, GGT3P, PEX12, GORASP2, ABCA15P, PTCH2, NUDT6, SRP9, PEG10, RPS27, PMM1, ELOA3P, ALG13,
SLC26A6, MICU1, PWWP2B, DDX28, RAB33B, HLA-E, SNORA52, RABEP2, TMBIM1, RPS17, ECH1, H4C2, CD27, TBC1D10A, FOXA3, TEX22, LMBRD2, TMEM39A, CNN2, KCNK1, MIR17, RPRD1B, SCRN1, ATP6V0E2, NCK1,
PDCD10, MIR1234, METTL25B, CDC37, RABEP1, PHF8, CBFA2T3, PPP2R5B, SMG7, LIAT1, MBD3L4, H3C2, LOC100506083, RHOT2, CNDP2, CRACR2A, DDX39B, MITD1, CCR7, PRSS30P, HVCN1, GALR3, OGFOD2, SAMM50, MIR132,
MIR589, CSK, KCNIP2, LOC339803, GBA2, AKAP12, CES4A, CCT2, ETFB, MYRF, FLNB, KLHDC2, TEKT4P2, CCN1, SCAMP5, MEGF8, SPDYE2, LRRC37A3, EIF2D, SNX2, SBNO2, NUDT4, MROH1, MDM2, HACL1,
LMO2, ARRDC3, ARSA, SREBF2, TGFBR1, SPHK1, BMF, CPNE8, GRIN2A, POMP, AMIGO1, SLC46A3, DKC1, KTI12, INAFM1, PDCD11, PRKCQ, NET1, SEMA4A, DOK3, ELP4, SLC7A5, RBKS, MYL12B, LRRC1,
ATL1, H2AX, DLEC1, NOL9, RNF216P1, GPR15LG, TERF1, ASRGL1, TDRKH, MGC72080, P4HA1, STARD3, EAPP, SELENOI, DNAJC27, ERN1, CYP51A1, TMEM39B, ELL, MRPL36, DIP2B, SZT2, CTAG1A, GRK5, PEMT,
MIR3199-1, MIR4453, DYNC1LI1, ACTL10, FBXO4, FFAR1, KLHL21, ADGRB2, MRPL44, ATRNL1, NQO1, AAMP, BCL2L11, PATL1, LOC100287944, AXIN1, GAD1, FKBP14, EEF1G, MAGEF1, MIR4520-2, ANP32B, SNX21, SURF2, FBXO33,
IMPA2, SUCO, INTS3, CEP19, GDAP2, POLR3K, RABAC1, SPIB, OSR2, POLD1, PPIAL4E, PI4KAP2, CUL7, LINC00475, NCBP1, EDC3, TECPR2, CRIPT, NUDCD1, SLC25A16, MIR27A, CCDC174, MTA2, PAQR4, ELK4,
PLPP6, RRN3P3, INA, GBP1P1, PIP5KL1, H2BC6, GTF3C3, CTXN1, DDOST, HEATR5A, POTEG, RPL27A, PADI2, MAPK8IP1, CHAMP1, ERCC6L, MMACHC, TADA3, LINC00336, TARS2, ARHGEF1, RNASEH2A, MIR548Z, MTFR1, PPP4R2,
PHKG2, RPS6KB1, PAK1, TBCCD1, PIANP, RGP1, C1orf220, MIR3179-2, SLC30A9, F8A2, RXFP3, KCTD15, NDUFV2, SNAR-G1, ID1, CDC50A, TMC6, LOC100131564, RBMX2, TLR5, CNOT6, PIK3IP1, GAPVD1, RDH14, EIF4E1B,
TBC1D12, MIR4321, LEO1, TIMMDC1, PIGW, MTHFD1L, BNIP3L, RPL38, BCCIP, KATNBL1, PLEKHJ1, MANF, SHMT2, COMMD3-BMI1, DNAJB2, EIF2AK3, BAG4, FOXD4L5, RPSA, ENPP3, PBXIP1, RAB11FIP1, CEP170, GCH1, INSR,
LOC344967, CDKN2A, DRAP1, SREK1, IRAG1-AS1, POLD2, FAM78A, RBM20, SNORD54, AKR7A2, PPP1R16B, CREB3L2, FHIP1B, TATDN2, POLD4, PGAM5, RIDA, LOC729970, CAPN10, AIFM1, CD99P1, MYBL2, NMRAL1, MIAT, POLR3F,
F5, AHCYL2, SLC66A3, B4GALNT1, LINC00235, PMF1, LOC729609, MVB12A, SCLY, CDH15, MTFMT, SEMA7A, SLC25A29, CHIC2, FGGY, FANCF, CDK2AP1, CCDC22, EEF1DP3, LYSMD3, BCLAF1, SYK, SNAR-C2, GUF1, MOSPD2,
RIC1, PRKCSH, CEP295, S100PBP, EIF4G2, SUMO3, KIF18A, WASHC2C, DIABLO, MIR4659B, FRRS1, SESN2, RMI2, YJU2B, TBC1D31, IFI16, EIF3G, POTEM, ILK, PDCD1, KCNE1, ESR1, CYB5R2, NOB1, PRXL2C,
RPL24, MIR1244-3, TMEM9B, RPS6KA1, LATS2, SLC30A4, KLHDC7A, AKAP8L, SANBR, GNAI3, CHTOP, CTAGE9, FAM95B1, SENP3, ADK, ITGB1BP1, PDK1, ARPC1B, SNAR-A4, EXOC3L4, CHAF1A, COX5B, MLH1, PPCS, IFI27L1,
IQGAP1, LOC100505622, SDF2, DDX20, KRTAP5-8, PSG4, HSD17B14, EML1, MSH4, ADIRF, RPP14, GSTP1, HIPK2, LRRC73, POLDIP3, CMTR2, MIR4305, KRTAP2-1, ST3GAL4, RTP3, LRRC14, SCARB1, NEURL4, PCNX4, AP1AR,
MIR4647, LRIG2, MIR1286, SNX25, C1D, C19orf44, CNOT4, AP3M1, TIMM8A, ANKRD24, SNORD26, RHOT1, SNORA7B, GTPBP4, CLPTM1, FYCO1, MIR1184-3, MYO6, JRK, SETMAR, LDB3, KDELR1, TIRAP, MRPL16, TMCC3,
ILF2, LIG4, MIR4785, NDUFA6, TSLIG2, TMEM273, STK36, ANK1, CDK5RAP3, CHMP1B, MIR181A2HG, SNORD36B, HNRNPA1P10, SOX9, FSTL4, IFT46, PCYT2, RLF, FHIT, MTTP, EIF3A, ARSK, PRR19, POU2F1, SNN,
BIN2, GLMN, SEMA4B, MTPN, MIR1244-2, CCL15, BTF3L4, PTBP1, PHF13, GGT8P, NOTCH2, NUP153, SEPTIN10, ARRDC1, H2BC14, TBC1D9B, ETV7, KIF27, KCNA6, CDCA5, OR2A1, CRTC1, FADS3, MAP3K7, PLSCR3,
TAX1BP1, PGK1, ANKRD27, C3orf70, MAPKAPK5-AS1, MAL, IL1RAP, BCAS3, CNNM3, MSANTD2, SIRT2, PRDX2, ANKRD18B, CRACR2B, SWAP70, SFXN5, SLC25A27, RBM26, TMEM147, CPT1C, SLC30A3, KIF18B, ETAA1, DNAJC17, RNF25,
METTL25, NIM1K, DCXR, ATP5PD, PRKDC, JTB, RCC2, TLX2, PIP4K2B, H2AC25, NRARP, SAMTOR, BANF1, DHX57, BLOC1S2, MAN1A2, SRGAP1, ATP6V1G1, ERO1B, NT5M, HNRNPAB, P3H1, ADAR, C10orf71, EFTUD2,
PCBP1-AS1, RNF125, PPAN-P2RY11, LACTB, MRPL20, RRP7BP, RTN2, RPS14, CXXC1, HCG25, STAT5B, IGSF9, SLC16A8, ACTA2, MIR3925, GALNS, NOS1AP, GARIN1A, FBXO32, PIP4P2, RELL1, ACOT13, KLF13, SLC25A38, SEMA5A,
COPB2, BORCS8-MEF2B, MIR638, CD63, RNF149, PYCR1, AFG3L1P, MARCHF4, SLC25A12, PRMT2IP, FOXP4, CNIH2, JARID2, ITPK1, FAM221A, DNAJC19, ANKRD39, RB1CC1, PPDPF, FAM226B, GPR107, FOXD2, CENPQ, GPATCH2, TMEM198B,
PERP, ISCU, IGSF8, FHL1, FTSJ3, OSBPL3, SYVN1, OGDH, NUSAP1, CBLN2, PLAC8, ST7-AS1, CTTN, KHDC1L, ABCB6, MANEAL, MCOLN3, SLC25A20, NT5DC3, SYMPK, MIR4515, TLE5, SRF, MGC12916, PITPNA,
CD209, SNORA57, NOD2, AJM1, LINC00115, RHOU, SLK, FGF9, SETD6, DERL2, MIR3180-4, CACNB3, SMIM11, SNORA7A, GOLGA6L10, ATP1A1-AS1, IFT57, ADAM8, SHISA8, KIAA1328, DHCR7, RAD17, RAB30, RFESD, LRRC27,
PSMD5, NFIL3, KLLN, RPS23, TEN1-CDK3, AQP11, ALOX5, CCM2, HSD11B1L, CHDH, MAPKAPK3, SMARCC1, MRPS25, CCDC71, FBXL18, NAPSA, PGM2L1, CREBZF, ATAD3A, SCRT1, PRMT6, PDXP, DUT, DBF4, SLC18B1,
PRC1, MIR4520-1, SSR3, POGLUT2, CUL5, NUDT3, LOC648691, KLHDC3, LSP1, IL20, RAB38, LPIN2, FAM20B, NT5DC1, SLC16A6, NPRL3, LINC00589, DDX51, POLA1, ARL5A, NDUFA11, SDF2L1, ACOX1, SIGLEC14, HOPX,
RCN1, CYP4F24P, TRAPPC14, GIGYF2, H4C14, UTP4, KIF3B, KNOP1, GUCD1, MIR647, FLT3LG, MRPL49, ABI2, CTDNEP1, AP3B1, FBF1, STK32C, OSBP2, NCKIPSD, HOOK2, INCENP, NSMCE4A, HSPA5, RPL7, SMAD7,
COX7C, FGF11, DSG2, IK, CTBP1, ARID3A, NXPH3, ARAP2, ANKS1A, TMED2, GGN, HMGXB4, IFFO1, TAFA3, GLE1, CLCN3, CDKN2B, LAPTM4A, CERS5, PALD1, CKS1B, FAM171B, SNX3, COXFA4L3, CDK11A,
NRBP1, PLCXD2, CLIC6, LASP1, RBM19, CIAO1, LCP1, MX2, MIGA2, FCRLB, TAFAZZIN, PRAMEF11, PAWR, ADAT3, ANAPC16, EIF3CL, B4GALT5, DENND2D, OFD1, BLM, COA4, IL1RN, AQR, CNOT1, AGBL3,
MICAL3, PARL, MACROH2A1, RAB10, NIF3L1, PPP2R5A, PRPH, NTRK1, LRRIQ3, HFE, SPATA20, CFAP68, HTR6, SRCIN1, ITPK1-AS1, VPS35L, MYO1C, DNAJA3, CMBL, LOC143666, NR2F6, RMND5B, RGS5, RNF130, PRKAR2A,
LAMC1, RCN2, CNTFR, MIR4523, SMAD5-AS1, TIMCC, LRRC75B, RNF38, NIPAL2, MIR4469, CYP7B1, MIR4252, CFAP276, CLBA1, ERCC1, RASL11A, TMEM120B, GYS1, HSD17B7, TBCEL, ITPRIPL2, PSMG4, DLGAP1, GID8, MAML1,
ATP5MC2, HMX2, RNASET2, SERBP1, MIR3187, POLR1E, CSPP1, NUP54, CLN5, FZD3, TBX1, DSN1, SUN2, C5orf34, C9orf163, PSG8, SLC26A11, CDC42SE2, N4BP1, SNORD51, MIR3960, CT45A2, MYO16, TLE4, CPEB3,
ACVR2B, NME6, FBXW9, SLC12A4, ASAH1, RYK, POT1, TBC1D3B, DCAKD, SYNJ1, CENPO, MTRNR2L10, SKAP1, ELAPOR2, SNIP1, RABL3, ASH1L, POLD3, GRK6, PES1, PRMT3, OSBPL8, SNRNP25, CFP, OXCT2,
P3H4, CCDC159, LOC399815, JMJD4, KLF10, MESP1, GPCPD1, HAUS8, SLFN13, AMD1, NOC2L, TMEM237, ACTR1A, NPEPPS, DOCK3, CORO1A, FAM215A, TMEM43, COX8A, PRDX4, AP1S1, IL27RA, DNAJC14, MAP9, AARSD1,
DOK7, GAR1, CEMIP, ENO1, TMTC2, CAV2, THNSL1, SCARNA17, PELI3, FLJ44511, CTRB1, HADHB, RASA1, POLG2, SOD2, SECISBP2, ZBED11, PPCDC, ANKZF1, LOC115110, GPD1L, ART3, DHFR, FBN1, CNTLN,
AKR1B15, CSMD3, LTK, FLJ37035, MIR4674, OSER1, LINC00466, KIF1C, MIR3651, CPOX, MED25, ITFG1, PDLIM2, ITGAX, SLC5A5, ADD1, CYTH4, SLC35A5, SDHAF1, NFX1, IQCK, PDIA3, MBNL1, CLMB, PPRC1,
PRUNE1, PRDM2, HNRNPUL2, MFSD12, CORO2A, SYTL1, AP2M1, MARVELD1, SCAI, BLCAP, SPN, CHMP7, PYROXD1, NUDCD3, TMCO4, MDS2, CBR4, SYNCRIP, RPL23AP82, STK38, GPR183, SCNN1G, COQ8B, SFT2D3, SH3GLB1,
ATAD1, CSKMT, PTCD3, PTCD1, BCL7C, FMNL2, PSEN2, PRKCI, GNB4, PHF12, BIRC2, POGK, PWP1, SERINC4, LCOR, MAPKAP1, KCTD3, BST2, ACLY, PIMREG, CBY2, RNGTT, RAB4B-EGLN2, PTRHD1, AURKB,
H4C5, CCDC14, C2orf78, ANKRD49, BORCS5, SLC38A1, ADPGK, MPPE1, SHCBP1, TADA1, RREB1, TMEM14C, KMT2D, PRICKLE1, ENTREP3, RTEL1, ACOT8, SQLE, SPART-AS1, SPG21, NETO2, SNORA71C, KCNJ2, SLAIN2, TICRR,
ANKHD1-EIF4EBP3, TCP10L2, RTKN, BCDIN3D, DGAT1, SCAND2P, ARF4, FAM153CP, RAB29, PARP11, NEDD8, NME7, CASK, IGF1, SPSB3, HERC2P2, DHTKD1, TMEM258, HSD3B7, EMC6, SLC23A2, PDK2, CIMAP1D, AP2S1, RAD51,
SCT, CHAC2, GTF3C5, PSMD12, CCDC88A, ARHGEF2, EPHB2, NBPF15, MAPK8IP2, RASGEF1B, QTGAL, DNAJC9, LKAAEAR1, AP3S1, CALM2, PIN1, AP5M1, GLYCTK, EPAS1, SMURF2, ADAT2, FAM225A, PTPA, C15orf62, RNF24,
GUCY1A2, ABHD12, ABTB1, TIPIN, CTR9, CASP8, KRT16P3, TAF8, OXLD1, CEP350, PRKCB, MYO9B, LINC00273, SNORD55, CABLES1, LINC02909, MCM10, PCNP, SNORD58A, SLC35D2, MTMR12, ARSG, S100B, BOLA1, MIR4707,
NR4A1, LOC100128164, TBCC, NEK2, NME3, CERCAM, SERP1, ARHGEF17, AFG2B, PGBD1, THUMPD2, BLMH, NIPAL1, MGLL, RBM48, NPNT, PDE4C, EMG1, STRA13, ATP5F1D, PLAGL1, BLOC1S5, GEMIN5, NPAS4, THSD1P1,
RBM14-RBM4, SF1, NIBAN2, MCEMP1, ATP6V1G2, FOXM1, DUSP19, KCNMB4, OS9, TMEM167A, GIPC1, TMEM260, SNRPE, MRPL57, PDS5A, FAM241A, ATG7, NCOA7, NPBWR1, DUSP5P1, INSIG1, LIN7B, LOC100506801, RUSC1-AS1, TMEM106B,
MIPEP, ACSS1, PSMB6, LATS1, MIX23, MIR365A, MIR4747, POLR2J3, DBN1, FRMD8, CAPZA2, RHEB, RIGI, H2BC20P, TMED7, GATAD2B, C4orf46, EFR3A, CRAT, MIR3928, RAD54L, SLC35G1, RIOK2, CCDC88C, NOL11,
SF3B4, HSP90AA1, RUMY2, CALR3, CYTH3, DIPK2A, RB1, RBL1, GPALPP1, MIR3661, NR4A3, MRPL54, TMEM201, MDGA1, APH1B, DNAJB14, POPDC1-AS1, DHPS, NIPAL3, TMEM179B, SLC35A1, SFXN4, C2CD2, PLEKHG4, PACS1,
NEURL1, MRPL1, RAB27A, SPDYE1, CD74, MEGF9, MYO5A, KDM2A, ST20-AS1, PSMB1, RARS2, LOC93622, ILF3, BOK-AS1, MEA1, RAB3GAP1, H2AC13, ENTPD4, SMPDL3A, TMEM143, GPR3, MAFK, SLC25A24, SEC63, PCBP1,
C1QTNF3-AMACR, APP, LOC407835, FAM90A1, CDC27, SLC60A2, ATP5PF, CAMTA1, RCSD1, DDB1, ARL6IP4, PSMD14, IFT52, STRN, GTPBP3, MRPL51, MBTPS2, TEX264, PRPF19, OPA1, NDUFS3, CYP26C1, POLH, POLE3, LRP8,
LACC1, KLHDC7B, DOK1, ARHGAP19-SLIT1, ACSL6, BZW2, CCDC90B, CCDC126, ABTB2, STK24, CD79B, CDC42SE1, NR2C2, EBP, CMPK2, MRPS11, C2CD4D, JSRP1, LNX2, KLHL25, EAF2, CNOT9, BTG1, PHRF1, PARP16,
CXCL16, FN3KRP, RAB1A, PSKH1, HDAC3, ARAF, ACSS2, SLC6A9, LOC284837, GTF2E2, KCTD8, SF3A3, ERCC6L2-AS1, RNF4, KPNA3, DHRS7B, RPL30, SIPA1, GADD45GIP1, NLE1, HDAC1, MAIP1, R3HDM4, FAM86B2, IL17RB,
LGI4, IRAK3, MED13, CNBP, LLGL2, SACK1D, NEO1, OXTR, BTBD9, DUSP12, SPR, RECK, PRIMPOL, MAP7, RRP1, ACVR2A, CREBL2, TEX2, PFKFB4, AMZ1, NDUFAF1, ASB10, BRD8, FBXO7, FUT8,
BRIX1, AP1G1, OR2T35, LOC286059, B4GALT4, PIAS1, COQ3, LIME1, TASP1, GSTM2P1, TIMM17A, PTBP3, MIIP, CARM1, GFOD1, GEMIN4, ANKRD13B, BROX, SYT17, TIPARP, NFATC3, GRPEL2, EMC9, DNAJC16, FXR1,
QARS, CCNJL, TAF9, OSGEP, SLC30A1, PRKCD, SH2B2, GPR137, MSANTD4, FAM27C, CDCA7L, RASA4CP, IFT22, ATF2, SYTL3, PGAP6, FCSK, DDX23, PAGR1, TGM2, TKFC, CCDC32, MACO1, DCDC1, MOSMO,
ESYT1, ADSS1, IGHMBP2, RCE1, LIN7C, CEP85, GPR180, PTAR1, FPGT, FAM167A, CYP4F11, FCHSD1, NDUFA3, MIR4258, HEATR3, AGK, MKS1, SNORD74, PIKFYVE, CEP72, SLC15A3, MRPS5, MYL5, LOC100272216, ETNK1,
HDAC10, MRPL45, HPS5, STRADA, MSTO2P, CIDEB, ANXA4, INKA2, RAB14, PSIP1, TMEM33, SNORA62, LDHB, THRA, RNF138, ACP5, CHCHD1, ALOXE3, SYNGAP1, STXBP1, DGKD, RMI1, TECR, SLIT3, RPL39,
PHAX, CRYZ, MIR4795, PHF6, NADK, REXO2, ASCL1, MKLN1, MFSD8, R3HCC1, HCFC2, INPP5K, FAM110B, ABCA3, TELO2, BNIP2, KIF22, CALU, SMNDC1, KLHDC10, SCAP, TMEM184C, ARHGAP10, PDRG1, PMS1,
CASKIN2, AAR2, GTF2H2C, CARMIL2, CIAO3, MIR4493, TICAM1, RPUSD1, CCDC186, CABLES2, E2F6, PRPF39, BLOC1S3, HCST, SNAR-B2, DDX11L9
